# GOMF_OXIDOREDUCTASE_ACTIVITY_ACTING_ON_METAL_IONS_NAD_OR_NADP_AS_ACCEPTOR

Organism: Homo sapiens
Source: MSigDB 2026.2.Hs, GO molecular function

oxidoreductase activity, acting on metal ions, NAD or NADP as acceptor

Members (5):
MMACHC MTRR STEAP2 STEAP3 STEAP4

Exact source: GO:0016723
